Virus-Host PPI P-HIPSTer 2020
Organism: Homo sapiens
Source: Enrichr
Each entry lists human proteins that interact, or are predicted to interact, with a virus or viral protein.

Cowpox virus CPXV186 protein (gene: CPXV186 CDS): DTYMK, BAG3, STAT3, CMPK2, YWHAZ
Cowpox virus CPXV122 protein (gene: CPXV122 CDS): YWHAE, STAT1, YWHAQ, ATM, GRB2, YWHAZ
Cowpox virus CPXV082 protein (gene: CPXV082 CDS): YWHAG, YWHAE, YWHAB, YWHAQ, SFN, YWHAZ, YWHAH
Cowpox virus CPXV043 protein (gene: CPXV043 CDS): CD2AP, SRC, STAT1, BAG3, PDCD11, STAT3, GRB2
Cowpox virus CPXV163 Protein (gene: CPXV163 CDS): YWHAG, YWHAE, YWHAB, YWHAQ, SFN, YWHAZ, YWHAH
Coxsackievirus A8 2A protein: NPM1, SRC, STAT1, BAG3, SUMO2, STAT3, FN1, GRB2
Cyclovirus NG12 capsid protein (gene: cap): SRC, STAT1, STAT3, ARHGEF4, FN1, TERF1, GRB2, TERF2
Cyclovirus PK5222 capsid protein (gene: cap): SRC, STAT1, STAT3, ATM, BRCA1, GRB2
Dengue virus 1 nonstructural protein NS1 (gene: flavivirus polyprotein): YWHAG, YWHAE, YWHAB, YWHAQ, SFN, YWHAZ, YWHAH
Dengue virus 2 nonstructural protein NS1 (gene: flavivirus polyprotein): YWHAG, YWHAE, YWHAB, YWHAQ, SFN, YWHAZ, YWHAH
Dengue virus 3 nonstructural protein NS1 (gene: flavivirus polyprotein): YWHAG, YWHAE, YWHAB, YWHAQ, SFN, YWHAZ, YWHAH
Dengue virus 4 nonstructural protein NS2B (gene: flavivirus polyprotein): SRC, STAT1, STAT3, EP300, GRB2, ESR1
Dengue virus 4 nonstructural protein NS1 (gene: flavivirus polyprotein): YWHAG, YWHAE, YWHAB, YWHAQ, SFN, YWHAZ, YWHAH
Dugbe virus nucleocapsid protein: YWHAG, YWHAE, YWHAB, YWHAQ, SFN, YWHAZ, YWHAH
Duvenhage lyssavirus matrix protein (gene: M): SRC, STAT1, BAG3, ATM, GRB2
Duvenhage lyssavirus phosphoprotein (gene: P): SRC, DYNLL1, STAT1, STAT3, BRCA1, GRB2, DYNLL2, DNAL4
Eastern equine encephalitis virus E3 protein: SMAD3, SRC, ARHGEF4, GRB2, ELAVL1, EGFR
Ebola virus - Mayinga, Zaire, 1976 nucleoprotein (gene: NP): SRC, STAT1, STAT3, ARHGEF4, CLTC, ATM, GRB2
Echovirus E11 2A: SRC, STAT1, STAT3, GRB2, CD55
Echovirus E12 polyprotein region 5: SRC, STAT1, STAT3, CD8A, GRB2, CD55
Echovirus E20 2A: SRC, STAT1, STAT3, GRB2, CD55
Echovirus E27 2A: SRC, STAT1, STAT3, GRB2, CD55
Echovirus E29 2A: SRC, STAT1, STAT3, GRB2, CD55
Echovirus E31 2A: SRC, STAT1, STAT3, ATM, GRB2
Echovirus E7 2A: SRC, STAT1, STAT3, GRB2, CD55
Ectromelia virus ERPV ntpase and DNA replication protein: YWHAE, STAT1, YWHAQ, ATM, GRB2, YWHAZ
Ectromelia virus ERPV virion morphogenesis protein: PCNA, RB1, RBL1, RBL2, PTK2B, PTK2
Ectromelia virus ERPV large capping enzyme: YWHAG, RB1, YWHAE, YWHAB, YWHAQ, SFN, YWHAZ, YWHAH
Ectromelia virus ERPV membrane protein: YWHAG, YWHAE, YWHAB, YWHAQ, SFN, YWHAZ, YWHAH
Ectromelia virus ERPV entry fusion complex protein: YWHAG, YWHAE, YWHAB, YWHAQ, SFN, YWHAZ, YWHAH
Ectromelia virus ERPV DNA binding phosphoprotein: YWHAG, YWHAE, YWHAB, YWHAQ, SFN, YWHAZ, YWHAH
Ectromelia virus ERPV glutaredoxin 1: AHCY, SRC, VARS1, STAT1, SUMO2, STAT3, GRB2, GLRX
Ectromelia virus ERPV putative monoglyceride lipase: PAICS, SRC, STAT1, EP300, ATM, GRB2, MGLL
Ectromelia virus ERPV membrane formation protein: YWHAG, YWHAE, YWHAB, YWHAQ, SFN, YWHAZ, YWHAH
Ectromelia virus ERPV core package and transcription protein: YWHAG, YWHAE, YWHAB, YWHAQ, SFN, YWHAZ, YWHAH
Ectromelia virus ERPV interleukin 18 binding protein: SRC, STAT1, STAT3, BRCA1, IL18, GRB2
Ectromelia virus ERPV RNA polymerase 132 subunit: PCNA, POLR3A, POLR2J2, POLR2J, POLR2L
Enterovirus A VP3 (1C): TNFSF18, STAT3, FN1, VCAM1, ICAM1
Enterovirus C protease 3C: SRC, STAT1, STAT3, EP300, ATM, BRCA1, GRB2, ICAM1
Enterovirus D protease 3C: SRC, STAT1, STAT3, EP300, GRB2
